ZNF717 (zinc finger protein 717)
Homo sapiens, ChIP-Atlas target genes

Method: ChIP-seq peaks within 1 kb of the transcription start site, averaged over public experiments; at most 1,000 genes are listed

Genes ranked by mean peak score (86):
- WDR74 (WD repeat domain 74)
- DNAJB4 (DnaJ heat shock protein family (Hsp40) member B4)
- SIRT4 (sirtuin 4)
- C12orf57 (chromosome 12 open reading frame 57)
- POLDIP3 (DNA polymerase delta interacting protein 3)
- H2BC5 (H2B clustered histone 5)
- H2AC11 (H2A clustered histone 11)
- ADARB1 (adenosine deaminase RNA specific B1)
- NDUFAB1 (NADH:ubiquinone oxidoreductase subunit AB1)
- OPLAH (5-oxoprolinase, ATP-hydrolysing)
- DDAH2 (DDAH family member 2, ADMA-independent)
- POLR2J3 (RNA polymerase II subunit J3)
- RTL10 (retrotransposon Gag like 10)
- GNB1L (G protein subunit beta 1 like)
- MSH4 (mutS homolog 4)
- NUP214 (nucleoporin 214)
- POLD1 (DNA polymerase delta 1, catalytic subunit)
- TTI2 (TELO2 interacting protein 2)
- H2BC11 (H2B clustered histone 11)
- MAPK1 (mitogen-activated protein kinase 1)
- LZTR1 (leucine zipper like post translational regulator 1)
- H1-2 (H1.2 linker histone, cluster member)
- PPIL2 (peptidylprolyl isomerase like 2)
- MRPL40 (mitochondrial ribosomal protein L40)
- HIRA (histone cell cycle regulator)
- USP17L5 (ubiquitin specific peptidase 17 like family member 5)
- USP17L30 (ubiquitin specific peptidase 17 like family member 30)
- USP17L29 (ubiquitin specific peptidase 17 like family member 29)
- USP17L28 (ubiquitin specific peptidase 17 like family member 28)
- USP17L27 (ubiquitin specific peptidase 17 like family member 27)
- USP17L26 (ubiquitin specific peptidase 17 like family member 26)
- USP17L25 (ubiquitin specific peptidase 17 like family member 25)
- USP17L24 (ubiquitin specific peptidase 17 like family member 24)
- H4C3 (H4 clustered histone 3)
- MYLIP (myosin regulatory light chain interacting protein)
- MED15 (mediator complex subunit 15)
- POMZP3 (POM121 and ZP3 fusion)
- HNRNPH1 (heterogeneous nuclear ribonucleoprotein H1)
- DNAJC9 (DnaJ heat shock protein family (Hsp40) member C9)
- H4C8 (H4 clustered histone 8)
- SCAMP3 (secretory carrier membrane protein 3)
- FBXW2 (F-box and WD repeat domain containing 2)
- POFUT4 (protein O-fucosyltransferase 4)
- DPY19L4 (dpy-19 like 4)
- CUL7 (cullin 7)
- SLC35E2B (solute carrier family 35 member E2B)
- SLC35A2 (solute carrier family 35 member A2)
- PHF19 (PHD finger protein 19)
- DNAJB14 (DnaJ heat shock protein family (Hsp40) member B14)
- SRSF6 (serine and arginine rich splicing factor 6)
- H2BC12 (H2B clustered histone 12)
- H2AC12 (H2A clustered histone 12)
- ZCWPW1 (zinc finger CW-type and PWWP domain containing 1)
- MEPCE (methylphosphate capping enzyme)
- HIC2 (HIC ZBTB transcriptional repressor 2)
- VWA7 (von Willebrand factor A domain containing 7)
- EIF1 (eukaryotic translation initiation factor 1)
- CSE1L (chromosome segregation 1 like)
- VARS2 (valyl-tRNA synthetase 2, mitochondrial)
- PPP6R3 (protein phosphatase 6 regulatory subunit 3)
- SACK1E (scaffolding CK1 anchoring protein E)
- ST3GAL3 (ST3 beta-galactoside alpha-2,3-sialyltransferase 3)
- RPS27L (ribosomal protein S27 like)
- ATAT1 (alpha tubulin acetyltransferase 1)
- ZNF74 (zinc finger protein 74)
- SEC24C (SEC24 homolog C, COPII component)
- NDUFB2 (NADH:ubiquinone oxidoreductase subunit B2)
- MEGF8 (multiple EGF like domains 8)
- ZNF425 (zinc finger protein 425)
- ZNF398 (zinc finger protein 398)
- SRSF7 (serine and arginine rich splicing factor 7)
- PRDX1 (peroxiredoxin 1)
- NBPF1 (NBPF member 1)
- TOP3B (DNA topoisomerase III beta)
- INAFM1 (InaF motif containing 1)
- CRKL (CRK like proto-oncogene, adaptor protein)
- MRPL53 (mitochondrial ribosomal protein L53)
- STK40 (serine/threonine kinase 40)
- MTF1 (metal regulatory transcription factor 1)
- TCAF2 (TRPM8 channel associated factor 2)
- UNK (unk zinc finger)
- TNPO3 (transportin 3)
- PRKRIP1 (PRKR interacting protein 1)
- SELENOH (selenoprotein H)
- RNF32 (ring finger protein 32)
- C2orf42 (chromosome 2 open reading frame 42)
